Disease: HIV-Associated Lipodystrophy Syndrome
Species: Homo sapiens
Database: Rat Genome Database disease ontology annotations
Description: Defective metabolism leading to fat maldistribution in patients infected with HIV. The etiology appears to be multifactorial and probably involves some combination of infection-induced alterations in metabolism, direct effects of antiretroviral therapy, and patient-related factors.
Identifier: DOID:9008856
Synonyms: HALS; HIV Associated Lipodystrophy; HIV Lipodystrophy Syndrome
Parent terms: is a syndrome; is a human immunodeficiency virus infectious disease; is a lipodystrophy
Evidence codes: EXP inferred from experiment; IAGP association of genotype and phenotype; IEP expression pattern

Genes annotated directly (6):
- ADIPOQ (adiponectin, C1Q and collagen domain containing): IEP PMID:12876073
- ADRB3 (adrenoceptor beta 3): IAGP PMID:10930169
- IL18 (interleukin 18): IEP PMID:15353983 | susceptibility, IAGP PMID:20331838
- LMNA (lamin A/C): EXP from CTD PMID:18230615
- MMP1 (matrix metallopeptidase 1): IAGP PMID:20852404
- ZMPSTE24 (zinc metallopeptidase STE24): EXP from CTD PMID:18230615
